GO term: ESCRT III complex
Species: Canis lupus familiaris
Database: Gene Ontology annotations
Description: A complex with membrane scission activity that plays a major role in many processes where membranes are remodelled - including endosomal transport (vesicle budding), nuclear envelope organisation (membrane closure, mitotic bridge cleavage), and cytokinesis (abscission).
Identifier: GO:0000815
Parent terms: is a ESCRT complex; is a membrane protein complex; part of endosome membrane
Aspect: cellular component
Evidence codes: IBA biological aspect of ancestor; IEA electronic annotation

Genes annotated directly (2):
- CHMP1A (charged multivesicular body protein 1A): part of, IBA
- CHMP5 (charged multivesicular body protein 5): part of, IBA

Genes annotated directly: part of, IBA; IEA (7):
CHMP2A, CHMP2B, CHMP3, CHMP4A, CHMP4B, CHMP4C, CHMP7
